microRNA set: regulation of tolerance induction
Species: Homo sapiens
Database: miEAA, miRPathDB GO Biological process mature

microRNAs (4):
- hsa-miR-34b-5p
- hsa-miR-152-3p
- hsa-miR-153-3p
- hsa-miR-200b-3p
